Set: ptprr
Organism: Homo sapiens
Source: Harmonizome dataset GeneRIF Biological Term Annotations
Set type: biological term
Association: gene-biological term associations from literature-supported statements describing functions of genes
Measurement: association by literature curation
protein tyrosine phosphatase, receptor type, R. The protein encoded by this gene is a member of the protein tyrosine phosphatase (PTP) family. PTPs are known to be signaling molecules that regulate a variety of cellular processes including cell growth, differentiation, mitotic cycle, and oncogenic transformation. This PTP possesses an extracellular region, a single transmembrane region, and a single intracellular catalytic domain, and thus represents a receptor-type PTP. Silencing of this gene has been associated with colorectal cancer. Multiple transcript variants encoding different isoforms have been found for this gene. This gene shares a symbol (PTPRQ) with another gene, protein tyrosine phosphatase, receptor type, Q (GeneID 374462), which is also located on chromosome 12. [provided by RefSeq, May 2011] (NCBI Entrez Gene Database, 5801)

Genes (5):
PPFIA2, BLTP3B, MAPK14, MYP3, PTPRR
